# transport along microtubule

Organism: Mus musculus
Source: miEAA, miRPathDB GO Biological process mature

microRNAs (1):
- mmu-miR-16-5p
